# cutis laxa, autosomal dominant 1

Organism: Homo sapiens
Source: GenCC gene-disease validity submissions

Genes (1):
- ELN (elastin): strong (autosomal dominant, Ambry Genetics); definitive (autosomal dominant, ClinGen) PMID:9580666 PMID:9873040; strong (autosomal dominant, Genomics England PanelApp); strong (autosomal dominant, Labcorp Genetics (formerly Invitae)) PMID:18348261 PMID:21309044; 2 more

Identifier: MONDO:0007411
